Organism: Mus musculus
Source: Gene Ontology annotations
Aspect: biological process
Evidence codes: IEA electronic annotation; IMP mutant phenotype

Genes annotated directly (1):
- Pkd2l1 (polycystic kidney disease 2-like 1): involved in, IMP PMID:28553944

Genes annotated directly: involved in, IEA (17):
Ffar4 Tas1r1 Tas2r108 Tas2r113 Tas2r118 Tas2r119 Tas2r122 Tas2r126 Tas2r129 Tas2r131 Tas2r134 Tas2r135 Tas2r136 Tas2r138 Tas2r139 Tas2r143 Tas2r144

Further genes annotated to more specific terms (36):
Azgp1, Ca6, Gnat1, Gnat2, Lpo, Pigr, Pip, Pkd1l3, Plcb2, Rtp1, Rtp2, Rtp3, Rtp4, Sval2, Tas1r2, Tas1r3, Tas2r102, Tas2r103, Tas2r104, Tas2r105, Tas2r106, Tas2r107, Tas2r109, Tas2r110, Tas2r114,
Tas2r115, Tas2r116, Tas2r117, Tas2r120, Tas2r121, Tas2r123, Tas2r124, Tas2r125, Tas2r130, Tas2r137, Tas2r140

GO term: detection of chemical stimulus involved in sensory perception of taste
The series of events involved in the perception of taste in which a gustatory chemical stimulus is received and converted into a molecular signal.
Identifier: GO:0050912
Synonyms: perception of taste, detection of chemical stimulus; perception of taste, sensory detection of chemical stimulus; perception of taste, sensory transduction of chemical stimulus; sensory detection of chemical stimulus during perception of taste; sensory detection of taste; sensory transduction of chemical stimulus during perception of taste
Parent terms: is a detection of chemical stimulus involved in sensory perception; part of sensory perception of taste
Child terms with annotated genes: detection of chemical stimulus involved in sensory perception of bitter taste (48); detection of chemical stimulus involved in sensory perception of sour taste (2); detection of chemical stimulus involved in sensory perception of sweet taste (2)
